Relations of Homo sapiens UVRAG in curated interaction databases, through Pathway Commons

UVRAG interacts with ACSL4 (IntAct) [PMID 20562859]; AGL (IntAct) [PMID 20562859]; ANP32B (HPRD) [PMID 18552835]; APEX1 (BioGRID) [PMID 28986522]; ATF1 (BIND) [PMID 15806162]; ATF2 (BIND) [PMID 15546613]; ATG101 (BioGRID) [PMID 30081750]; ATG14 (DIP) [PMID 19050071]; ATG9A (BioGRID) [PMID 34369648]; BAX (IntAct/BioGRID) [PMID 21597469, 30686098]; BCAR1 (BioGRID) [PMID 33001583]; BCL2 (DIP) [PMID 19050071]; BCL3 (BIND) [PMID 15829968]; BECN1 (IntAct/DIP/BioGRID) [PMID 18641390, 18843052, 19050071, 19270693, 19270696, 19372752 and 27 more]; BECN2 (IntAct/BioGRID) [PMID 23954414]; BLVRA (BioGRID) [PMID 35271311]; BRCC3 (IntAct/BioGRID) [PMID 20562859, 30686098]; CALM2 (IntAct) [PMID 20562859]; CDC42EP1 (IntAct) [PMID 20562859]; CHUK (BIND) [PMID 15494311, 15808510]; CLPB (IntAct) [PMID 20562859]; COPB2 (IntAct/DIP) [PMID 24056303]; CPNE7 (IntAct) [PMID 20562859]; CREB1 (BIND) [PMID 15806162]; CREBBP (BIND) [PMID 15808510].
UVRAG interacts with CSNK1A1 (BioGRID) [PMID 30686098]; CTNNB1 (BIND) [PMID 15592430, 15829968]; CUL4A (BioGRID) [PMID 27203177, 30686098]; DDB1 (BioGRID) [PMID 27203177, 30686098]; DDB2 (BioGRID) [PMID 27203177]; DFFA (IntAct) [PMID 20562859]; E2F1 (BIND) [PMID 11799067, 15574337]; E2F2 (BIND) [PMID 15574337]; E2F3 (BIND) [PMID 15574337]; E2F4 (BIND) [PMID 11799067, 15525513, 15782160]; EDARADD (IntAct) [PMID 20562859]; EIF3B (IntAct) [PMID 20562859]; EIF3G (IntAct) [PMID 20562859]; ELK1 (BIND) [PMID 15806162]; EP300 (BIND) [PMID 15494311]; ERBB2 (BIND) [PMID 15380516]; ERCC3 (BIND) [PMID 15893730]; ESR1 (BIND) [PMID 15808510]; ESX1 (BIND) [PMID 15897875]; FBXL15 (BioGRID) [PMID 30686098]; FEZ1 (IntAct) [PMID 22354037]; GTF2B (BIND) [PMID 15897875]; GYG1 (IntAct) [PMID 20562859]; GYS1 (IntAct) [PMID 20562859]; H3-4 (BIND) [PMID 15494311].
UVRAG interacts with HAUS6 (IntAct) [PMID 20562859]; HDAC3 (BIND) [PMID 15494311, 15829968]; HECTD1 (IntAct/BioGRID) [PMID 20562859, 30686098]; IFI35 (BIND) [PMID 15380516]; IKBKB (BIND) [PMID 15494311]; IQGAP2 (IntAct) [PMID 20562859]; ITCH (IntAct) [PMID 37219487]; JUN (BIND) [PMID 15546613, 15806162]; KAT5 (BIND) [PMID 15829968]; KIF5B (IntAct) [PMID 20562859]; KLF2 (BIND) [PMID 15735666]; MAP3K1 (BIND) [PMID 15829968]; MBD1 (BIND) [PMID 14633992]; MBD2 (BIND) [PMID 14633992]; MBD3 (BIND) [PMID 14633992]; MECP2 (BIND) [PMID 14633992]; MED1 (BIND) [PMID 15989967]; MTOR (BioGRID) [PMID 25533187]; MYC (BIND) [PMID 15856024]; MYCN (BIND) [PMID 15660126]; MYO1C (IntAct/BioGRID) [PMID 26496610]; NBAS (IntAct/DIP) [PMID 24056303]; NCOA3 (BIND) [PMID 15808510]; NCOR1 (BIND) [PMID 15829968]; NCOR2 (BIND) [PMID 15494311].
UVRAG interacts with NEDD4 (IntAct/BioGRID) [PMID 35044719, 37219487]; NFKB1 (BIND) [PMID 15494311, 15829968]; NLRX1 (BioGRID) [PMID 30488027]; NUBP2 (BioGRID) [PMID 33961781]; NUP160 (IntAct) [PMID 20562859]; ORC2 (BIND) [PMID 15910003]; PASK (IntAct) [PMID 20562859]; PIAS2 (BIND) [PMID 15580267]; PIK3C3 (IntAct/DIP/BioGRID) [PMID 18843052, 19050071, 20562859, 22493499, 24056303, 24785657 and 10 more]; PIK3CG (DIP) [PMID 19050071]; PIK3R4 (IntAct/DIP/BioGRID) [PMID 19050071, 20562859, 22493499, 25490155, 35271311]; POLR2A (BIND) [PMID 15565158, 15808510, 15829968, 15899964]; POLR2E (BioGRID) [PMID 35271311]; POLR2F (BioGRID) [PMID 35271311]; POLR2H (BioGRID) [PMID 35271311]; POLR2K (BioGRID) [PMID 35271311]; POLR3B (BioGRID) [PMID 35271311]; POLR3E (BioGRID) [PMID 35271311]; POLR3F (BioGRID) [PMID 35271311]; PPP2R2D (IntAct) [PMID 20562859]; PRKN (BioGRID) [PMID 35256949, 35509820]; PTPRA (IntAct/BioGRID) [PMID 20562859]; PURB (IntAct) [PMID 20562859]; RAB39A (IntAct) [PMID 24349490]; RAB7A (BioGRID) [PMID 25533187, 34432599].
UVRAG interacts with RALB (BioGRID) [PMID 21241894]; RB1 (BIND) [PMID 15716956]; RBL2 (BIND) [PMID 15525513]; RBX1 (BioGRID) [PMID 27203177, 30686098]; RELA (BIND) [PMID 15494311, 15652748, 15660126]; RGPD4 (IntAct) [PMID 20562859]; RINT1 (IntAct/DIP) [PMID 24056303]; RPF2 (IntAct) [PMID 20562859]; RPS27L (IntAct) [PMID 20562859]; RPTOR (BioGRID) [PMID 25533187]; RUBCN (IntAct/BioGRID) [PMID 19270696, 20562859, 21062745, 22493499, 25533187, 30686098 and 3 more]; RUBCNL (IntAct/BioGRID) [PMID 20562859, 28514442, 33961781, 35271311]; RUVBL1 (BIND) [PMID 15829968]; RUVBL2 (BIND) [PMID 15829968]; SERPINB13 (BIND) [PMID 15829968]; SH3GLB1 (IntAct/DIP) [PMID 17891140, 24056303]; SLAMF1 (IntAct/BioGRID) [PMID 22493499]; SMURF1 (BioGRID) [PMID 30686098]; SP1 (BIND) [PMID 11988536]; SPTLC1 (IntAct) [PMID 20562859]; SRF (BIND) [PMID 15806162]; STX18 (IntAct/DIP) [PMID 24056303]; TAB2 (BIND) [PMID 15829968]; TAF1 (BIND) [PMID 15899964, 15988478]; TGFBRAP1 (IntAct/BioGRID) [PMID 20562859].
UVRAG interacts with TOP2B (IntAct) [PMID 20562859]; TOP3B (BioGRID) [PMID 35748872]; TP63 (DIP) [PMID 19050071]; TUBAL3 (IntAct) [PMID 20562859]; UBA1 (BioGRID) [PMID 30686098]; UBE2D1 (BIND) [PMID 15494311]; USP18 (BioGRID) [PMID 25906440, 30686098]; VPS11 (BioGRID/HPRD) [PMID 18552835]; VPS16 (BioGRID/HPRD) [PMID 18552835, 25533187]; VPS18 (IntAct/BioGRID/HPRD) [PMID 18552835, 20562859]; VPS33A (IntAct/BioGRID) [PMID 18552835, 20562859, 24554770]; VPS33B (BioGRID) [PMID 18552835]; VPS39 (BioGRID) [PMID 18552835, 25533187]; WDR6 (IntAct) [PMID 20562859]; XPO1 (BioGRID) [PMID 26673895]; XRCC5 (BIND) [PMID 15910003]; YAP1 (IntAct/BioGRID) [PMID 35044719, 37219487]; YWHAB (IntAct/BioGRID) [PMID 28514442, 33961781, 36931259]; YWHAE (BIND/IntAct/BioGRID) [PMID 15494311, 19608861, 30686098, 35271311, 36931259]; YWHAG (IntAct/BioGRID) [PMID 28514442, 33961781, 35271311, 36931259]; YWHAH (IntAct/BioGRID) [PMID 28514442, 33961781, 36931259]; YWHAQ (IntAct/BioGRID) [PMID 36931259]; YWHAZ (IntAct/BioGRID) [PMID 35271311, 36931259]; ZBTB17 (BIND) [PMID 15856024]; ZBTB33 (BIND) [PMID 15543138].
UVRAG interacts with ZNF768 (IntAct) [PMID 20562859]; ZRANB1 (BioGRID) [PMID 30686098]; ZW10 (IntAct/DIP) [PMID 24056303].
UVRAG is affected by manganese(2+) (IntAct) [PMID 14681455, 16467569].
UVRAG is in a complex with BCL2 (CORUM) [PMID 16799551]; BECN1 (IntAct/CORUM) [PMID 14681455, 16467569, 16799551]; PIK3C3 (IntAct/CORUM) [PMID 14681455, 16467569, 16799551]; PIK3R4 (IntAct/CORUM) [PMID 14681455, 16467569, 16799551].